Organism: Drosophila melanogaster
Source: GTRD 18.06
Method: at least one ChIP-seq meta-cluster of the factor in the promoter, -1000 to +100 bp from the transcription start site

Bound genes (176):
5-HT2B, Acsf2, AMPdeam, AnxB10, Aplip1, Apoltp, asRNA:CR44512, asRNA:CR44907, asRNA:CR46005, bbg, bbx, bru2, Ca-alpha1T, capu, CBP, CG10000, CG10550, CG10910, CG11158, CG11892, CG12075, CG12480, CG12643, CG13038, CG13058,
CG13501, CG13510, CG13511, CG14984, CG15043, CG15894, CG16727, CG16762, CG16956, CG17930, CG18480, CG2258, CG2816, CG2930, CG30457, CG31174, CG31431, CG31676, CG31793, CG31886, CG32115, CG32767, CG33080, CG3376, CG34005,
CG34034, CG34175, CG34355, CG34398, CG34417, CG3588, CG3842, CG42565, CG42784, CG42815, CG43325, CG43326, CG43658, CG43693, CG43850, CG44569, CG45061, CG45064, CG45065, CG4586, CG4829, CG5004, CG5160, CG5535, CG5541,
CG5758, CG5767, CG5770, CG5810, CG5849, CG5910, CG6415, CG6763, CG6901, CG7328, CG7330, CG8665, CG8907, CG9522, Cht7, CngA, Dh31-R, dila, dlg1, DNaseII, dnc, Drip, dx, Dys, Eglp3,
FBgn0019643, FBgn0259822, fru, Gmap, Hexo2, HHEX, Hs3st-A, Kah, Kal1, Karl, Ldh, lncRNA:CR32660, lncRNA:CR33218, lncRNA:CR34335, lncRNA:CR42794, lncRNA:CR43399, lncRNA:CR44148, lncRNA:CR44619, lncRNA:CR44651, lncRNA:CR44786, lncRNA:CR45119, lncRNA:CR45627, lncRNA:CR45635, lncRNA:CR45954, lncRNA:CR46024,
LysX, Mad, Mayo, MYPT-75D, Nep3, Nepl19, Nepl20, Nha1, org-1, OtopLa, OtopLb, out, Pal2, pbl, Pde8, PGRP-LB, PHDP, pip, PKD, ppk11, ppk16, Ptpmeg, Ptpmeg2, Reph, RpL7A,
Sclp, sdt, Setd3, shd, SK, SLO2, sls, snoRNA:abba-a, Spn, su(r), Svil, Syx4, Tbh, Timp, Tob, tRNA:Ile-AAT-1-9, Tsp29Fb, Tsp42Eq, Tsp42Er, Tsp5D, twz, Ugt302E1, Ugt302K1, Vha100-4, wake,
yin

Factor: lab (labial)
